GO term: 1-acylglycerophosphoethanolamine O-acyltransferase activity
Species: Xenopus laevis
Database: Gene Ontology annotations
Description: Catalysis of the reaction: a 1-acyl-sn-glycero-3-phosphoethanolamine + an acyl-CoA = a 1,2-diacyl-sn-glycero-3-phosphoethanolamine + CoA.
Identifier: GO:0106262
Parent terms: is a acyltransferase activity, transferring groups other than amino-acyl groups
Aspect: molecular function
Evidence codes: IEA electronic annotation

Genes annotated directly (1):
- lpcat4.S (lysophosphatidylcholine acyltransferase 4 S homeolog): enables, IEA
